# cardiovascular system development (GO:0072358)

Organism: Danio rerio
Source: FishEnrichr library GO Biological Process GeneRIF Predicted zscore
Set type: genes predicted for the term from their co-expression with genes already linked to it

Genes (104):
- popdc1 (popeye domain cAMP effector 1)
- rhoua (ras homolog family member Ua)
- mustn1b (musculoskeletal, embryonic nuclear protein 1b)
- heg1 (heart development protein with EGF like domains 1)
- ednraa (endothelin receptor type Aa)
- col18a1a (collagen type XVIII alpha 1 chain a)
- kdr (kinase insert domain receptor (a type III receptor tyrosine kinase))
- piezo1 (piezo type mechanosensitive ion channel component 1 (Er blood group))
- cdh2 (cadherin 2, type 1, N-cadherin (neuronal))
- mef2ca (myocyte enhancer factor 2ca)
- inppl1a (inositol polyphosphate phosphatase like 1a)
- mmp15b (matrix metallopeptidase 15b)
- tbx20 (T-box transcription factor 20)
- pdgfra (platelet-derived growth factor receptor, alpha polypeptide)
- nkx2-5 (NK2 homeobox 5)
- zeb1b (zinc finger E-box binding homeobox 1b)
- smad1 (SMAD family member 1)
- gas6 (growth arrest specific 6)
- mical2a (microtubule associated monooxygenase, calponin and LIM domain containing 2a)
- lama1 (laminin subunit alpha 1)
- socs3a (suppressor of cytokine signaling 3a)
- myo18ab (myosin XVIIIA b)
- hspb11 (heat shock protein, alpha-crystallin-related, b11)
- aqp8a.1 (aquaporin 8a, tandem duplicate 1)
- unc45b (unc-45 myosin chaperone B)
- fermt2 (FERM domain containing kindlin 2)
- ldb3a (LIM domain binding 3a)
- myh10 (myosin, heavy chain 10, non-muscle)
- nppb (natriuretic peptide B)
- actc2 (actin, alpha, cardiac muscle 2)
- jam3b (junctional adhesion molecule 3b)
- popdc2 (popeye domain cAMP effector 2)
- rbm24a (RNA binding motif protein 24a)
- jdp2b (Jun dimerization protein 2b)
- cad (carbamoyl-phosphate synthetase 2, aspartate transcarbamylase, and dihydroorotase)
- gata6 (GATA binding protein 6)
- kdm6ba (lysine demethylase 6Ba)
- gli2a (GLI family zinc finger 2a)
- vgll4b (vestigial-like family member 4b)
- lamb1a (laminin subunit beta 1a)
- myo1cb (myosin Ic, paralog b)
- gna12a (G protein subunit alpha 12a)
- hmcn2 (hemicentin 2)
- kank3 (KN motif and ankyrin repeat domains 3)
- acvrl1 (activin A receptor like type 1)
- pgk1 (phosphoglycerate kinase 1)
- tgfb3 (transforming growth factor, beta 3)
- rnf207b (ring finger protein 207b)
- gata5 (GATA binding protein 5)
- tnnt2a (troponin T type 2a (cardiac))
- eng (endoglin)
- plod1a (procollagen-lysine, 2-oxoglutarate 5-dioxygenase 1a)
- cdon (cell adhesion associated, oncogene regulated)
- crip2 (cysteine rich protein 2)
- msrb3 (methionine sulfoxide reductase B3)
- vclb (vinculin b)
- spry4 (sprouty homolog 4 (Drosophila))
- wt1b (WT1 transcription factor b)
- cemip2 (cell migration inducing hyaluronidase 2)
- lrrc39 (leucine rich repeat containing 39)
- trim63a (tripartite motif containing 63a)
- gata4 (GATA binding protein 4)
- smyd1b (SET and MYND domain containing 1b)
- trpv4 (transient receptor potential cation channel, subfamily V, member 4)
- avpr1aa (arginine vasopressin receptor 1Aa)
- igf2bp1 (insulin like growth factor 2 mRNA binding protein 1)
- itga5 (integrin subunit alpha 5)
- cav1 (caveolin 1)
- rock2a (rho-associated, coiled-coil containing protein kinase 2a)
- efemp2a (EGF-like fibulin extracellular matrix protein 2a)
- dtnba (dystrobrevin, beta a)
- actn2b (actinin, alpha 2b)
- fbn3 (fibrillin 3)
- tpm4a (tropomyosin 4a)
- hspg2 (heparan sulfate proteoglycan 2)
- dusp6 (dual specificity phosphatase 6)
- itgb1a (integrin subunit beta 1a)
- yap1 (Yes1 associated transcriptional regulator)
- notch1b (notch receptor 1b)
- ltbp3 (latent transforming growth factor beta binding protein 3)
- ppp2r3a (protein phosphatase 2, regulatory subunit B'', alpha)
- cdh5 (cadherin 5)
- mcamb (melanoma cell adhesion molecule b)
- kcnh6a (potassium voltage-gated channel subfamily H member 6a)
- erbb2 (erb-b2 receptor tyrosine kinase 2)
- gli2b (GLI family zinc finger 2b)
- gapdh (glyceraldehyde-3-phosphate dehydrogenase)
- bmp10 (bone morphogenetic protein 10)
- fgf3 (fibroblast growth factor 3)
- tbx5a (T-box transcription factor 5a)
- greb1 (growth regulating estrogen receptor binding 1)
- lrp5 (low density lipoprotein receptor-related protein 5)
- tgfb2 (transforming growth factor, beta 2)
- frem1b (Fras1 related extracellular matrix 1b)
- ephb4b (eph receptor B4b)
- amotl2a (angiomotin like 2a)
- myo1ea (myosin IEa)
- creb3l2 (cAMP responsive element binding protein 3 like 2)
- foxc1b (forkhead box C1b)
- hspb7 (heat shock protein family B (small) member 7)
- adgra2 (adhesion G protein-coupled receptor A2)
- il6st (interleukin 6 cytokine family signal transduce)
- slit3 (slit homolog 3 (Drosophila))
- macf1a (microtubule actin crosslinking factor 1a)
